Organism: Homo sapiens
Source: GenCC gene-disease validity submissions

Genes (1):
- SOX6 (SRY-box transcription factor 6): moderate (autosomal dominant, Ambry Genetics); strong (autosomal dominant, Illumina) PMID:11702786 PMID:19709629; strong (autosomal dominant, Labcorp Genetics (formerly Invitae)) PMID:24453155 PMID:25439488; strong (autosomal dominant, PanelApp Australia) PMID:32442410; 1 more

Disease: Tolchin-Le Caignec syndrome
Identifier: MONDO:0033544
